# lysosomal transport

Organism: Bos taurus
Source: Gene Ontology annotations
Aspect: biological process
Evidence codes: IBA biological aspect of ancestor; IEA electronic annotation; ISS sequence or structural similarity

The directed movement of substances into, out of or within a lysosome.

Genes annotated directly (6):
- M6PR (mannose-6-phosphate receptor, cation dependent): involved in, ISS; IEA
- STBD1 (starch binding domain 1): involved in, IBA; IEA
- PSAP (prosaposin): involved in, IEA; ISS
- TMEM106B (transmembrane protein 106B): involved in, IBA
- VPS52 (VPS52 subunit of GARP complex): involved in, IBA
- HSPA1A (heat shock protein family A (Hsp70) member 1A): involved in, ISS

Genes annotated directly: involved in, IEA (6):
AP3D1 GRN IGF2R LYSET NEDD4 VPS53

Further genes annotated to more specific terms (64):
- VAMP7 (vesicle associated membrane protein 7)
- RILP (Rab interacting lysosomal protein)
- KIF13A (kinesin family member 13A)
- VCP (valosin containing protein)
- RAB7B (RAB7B, member RAS oncogene family)
- SORL1 (sortilin related receptor 1)
- MTM1 (myotubularin 1)
- CLN3 (CLN3 lysosomal/endosomal transmembrane protein, battenin)
- HOOK3 (hook microtubule tethering protein 3)
- ZFYVE16 (zinc finger FYVE-type containing 16)
- SNX16 (sorting nexin 16)
- HSPA8 (heat shock protein family A (Hsp70) member 8)
- ARL8B (ADP ribosylation factor like GTPase 8B)
- VPS33A (VPS33A core subunit of CORVET and HOPS complexes)
- VPS41 (VPS41 subunit of HOPS complex)
- GNPTAB (N-acetylglucosamine-1-phosphate transferase subunits alpha and beta)
- GGA3 (golgi associated, gamma adaptin ear containing, ARF binding protein 3)
- AP1G1 (adaptor related protein complex 1 subunit gamma 1)
- SLC30A3 (solute carrier family 30 member 3)
- HOOK2 (hook microtubule tethering protein 2)
- BECN2 (beclin 2)
- EPG5 (ectopic P-granules 5 autophagy tethering factor)
- CHMP1B (charged multivesicular body protein 1B)
- MGRN1 (mahogunin ring finger 1)
- VPS16 (VPS16 core subunit of CORVET and HOPS complexes)
- SLC17A9 (solute carrier family 17 member 9)
- SCARB2 (scavenger receptor class B member 2)
- SLC30A4 (solute carrier family 30 member 4)
- LAPTM5 (lysosomal protein transmembrane 5)
- VIPAS39 (VPS33B interacting protein, apical-basolateral polarity regulator, spe-39 homolog)
- RUFY4 (RUN and FYVE domain containing 4)
- MVB12A (multivesicular body subunit 12A)
- DENND3 (DENN domain containing 3)
- AP4M1 (adaptor related protein complex 4 subunit mu 1)
- FHIP1B (FHF complex subunit HOOK interacting protein 1B)
- OSBPL1A (oxysterol binding protein like 1A)
- CHMP5 (charged multivesicular body protein 5)
- LAMP2 (lysosomal associated membrane protein 2)
- LAMP1 (lysosomal associated membrane protein 1)
- ARL8A (ADP ribosylation factor like GTPase 8A)
- GCC2 (GRIP and coiled-coil domain containing 2)
- CCDC91 (coiled-coil domain containing 91)
- AKTIP (AKT interacting protein)
- VPS4A (vacuolar protein sorting 4 homolog A)
- LYST (lysosomal trafficking regulator)
- GAK (cyclin G associated kinase)
- RHOB (ras homolog family member B)
- NPC1 (NPC intracellular cholesterol transporter 1)
- MFSD1 (major facilitator superfamily domain containing 1)
- NPC2 (NPC intracellular cholesterol transporter 2)
- CHMP4A (charged multivesicular body protein 4A)
- DTX3L (deltex E3 ubiquitin ligase 3L)
- VPS54 (VPS54 subunit of GARP complex)
- HOOK1 (hook microtubule tethering protein 1)
- TGFBRAP1 (transforming growth factor beta receptor associated protein 1)
- CHMP6 (charged multivesicular body protein 6)
- CHMP3 (charged multivesicular body protein 3)
- CHMP4C (charged multivesicular body protein 4C)
- SLC30A2 (solute carrier family 30 member 2)
- VPS4B (vacuolar protein sorting 4 homolog B)
- UBXN6 (UBX domain protein 6)
- RAB7A (RAB7A, member RAS oncogene family)
- TPCN2 (two pore segment channel 2)
- VPS35 (VPS35 retromer complex component)

Identifier: GO:0007041
Parent terms: is a vacuolar transport
Child terms with annotated genes: protein targeting to lysosome (16); endosome to lysosome transport (33); lysosome to ER cholesterol transport (4); Golgi to lysosome transport (9); mitochondrion to lysosome vesicle-mediated transport (1); zinc ion import into lysosome (3); purine nucleotide import into lysosome (1); transmembrane transport from lysosomal lumen to cytosol (1); late endosome to lysosome transport (9)
